# myopia

Organism: Homo sapiens
Source: DISEASES (Jensen lab), knowledge channel; confidence from 1 to 5

A refractive error characterized by the inability to see farther objects clearly.

Genes annotated directly: confidence 5, MedlinePlus (7):
ARR3, LRPAP1, P4HA2, PRIMPOL, SCO2, SLC39A5, ZNF644

Further genes annotated to more specific terms (18):
- CABP4 (calcium binding protein 4)
- CACNA1F (calcium voltage-gated channel subunit alpha1 F)
- GNAT1 (G protein subunit alpha transducin 1)
- GNB3 (G protein subunit beta 3)
- GPR179 (G protein-coupled receptor 179)
- GRK1 (G protein-coupled receptor kinase 1)
- GRM6 (glutamate metabotropic receptor 6)
- GUCY2D (guanylate cyclase 2D, retinal)
- LRIT3 (leucine rich repeat, Ig-like and transmembrane domains 3)
- LRP2 (LDL receptor related protein 2)
- NYX (nyctalopin)
- PDE6B (phosphodiesterase 6B)
- RHO (rhodopsin)
- SAG (S-antigen visual arrestin)
- SLC24A1 (solute carrier family 24 member 1)
- SLITRK6 (SLIT and NTRK like family member 6)
- TRPM1 (transient receptor potential cation channel subfamily M member 1)
- VPS13B (vacuolar protein sorting 13 homolog B)

Identifier: DOID:11830
Synonyms: myopias; near-sightedness; nearsightedness; near vision; short-sightedness
Parent terms: is a refractive error
Child terms with annotated genes: congenital stationary night blindness (15); Donnai-Barrow syndrome (1); Cohen syndrome (1); High Myopia (1)
